GO0022405 hair cycle process
Mus musculus, miEAA, miRWalk GO mature

microRNAs (3):
mmu-miR-200a-3p, mmu-miR-324-3p, mmu-miR-9-5p
